Set: IKZF1
Species: Homo sapiens
Database: Harmonizome dataset JASPAR Predicted Human Transcription Factor Targets 2025
Description: IKAROS family zinc finger 1 (Ikaros). This gene encodes a transcription factor that belongs to the family of zinc-finger DNA-binding proteins associated with chromatin remodeling. The expression of this protein is restricted to the fetal and adult hemo-lymphopoietic system, and it functions as a regulator of lymphocyte differentiation. Several alternatively spliced transcript variants encoding different isoforms have been described for this gene. Most isoforms share a common C-terminal domain, which contains two zinc finger motifs that are required for hetero- or homo-dimerization, and for interactions with other proteins. The isoforms, however, differ in the number of N-terminal zinc finger motifs that bind DNA and in nuclear localization signal presence, resulting in members with and without DNA-binding properties. Only a few isoforms contain the requisite three or more N-terminal zinc motifs that confer high affinity binding to a specific core DNA sequence element in the promoters of target genes. The non-DNA-binding isoforms are largely found in the cytoplasm, and are thought to function as dominant-negative factors. Overexpression of some dominant-negative isoforms have been associated with B-cell malignancies, such as acute lymphoblastic leukemia (ALL). [provided by RefSeq, May 2014] (NCBI Entrez Gene Database, 10320)
Link: https://ncbi.nlm.nih.gov/gene/10320
Set type: transcription factor
Association: target gene-transcription factor associations predicted using known transcription factor binding site motifs
Measurement: association by computational motif search

Genes (2500):
H4C15, NME8, H3C7, MPZ, CT45A8, TG, ARHGAP28, RNFT2, SPRING1, KRTAP5-1, HOMEZ, BTN2A2, SULT1C4, PPAN-P2RY11, SERPINA9, COPS3, CENPS-CORT, ZP4, GRIK5, CYP4F11, EGFL7, KRTAP5-11, LINC02762, ISY1-RAB43, NANOS3,
GSTA3, SEMA6C, SLPI, GLRX3, HIP1R, DMTF1, CUL1, HCAR2, ALG10B, IL37, MTMR9, H2AC11, RNASE3, FA2H, SLC48A1, NANOS2, CD207, CT45A7, CD163L1, NEGR1, CLEC1B, CABP4, NUMB, GDF6, KRTAP5-7,
HAPLN4, SFTPA2, GPR55, XPNPEP2, HLA-F, CCDC149, HCAR3, SIRPB1, FGF1, GNB3, GOSR1, GPR152, LGALS7B, MPG, BBIP1, OR2M7, CEACAM21, HLA-DRB3, MRPL30, MT1G, SH3BGRL, GIMAP2, LGALS12, CD209, MSRB2,
PRSS58, KRTAP16-1, ALDOB, TIRAP, CDH24, FYCO1, KRTAP5-2, FAM110A, MAGEB17, LACTB, OR2T10, CD200R1, HOXB8, KRTAP5-4, ZNF547, ASPHD2, SCARB2, KRTAP4-3, VGLL4, CASP7, ICAM3, METTL21C, FRMD4A, ZNF679, PITRM1,
ZNF488, VAT1L, ERC2, CALM1, PIGB, CAPN13, SELENOP, MAPRE2, OR6A2, PLEKHA3, CSTA, IQCF3, PICALM, SPATA17, GPR31, ALPK1, LRAT, HDGF, SENP8, FOLH1, SPATA31G1, SLC38A1, CRLF2, CYRIB, PRMT6,
PLCXD1, OR10Q1, PDE2A, PGM2L1, P2RX1, KRTAP3-3, SLC26A11, IBTK, SLC1A4, RSL24D1, TAS2R38, LRRC66, DEFB115, SCYGR6, OR2T5, PNKD, PGAP1, USP30, OR2A4, NDUFAB1, LGALS3, KRTAP5-3, OR6T1, ALAS2, SLC39A13-AS1,
POTEB3, ARL16, HGS, LIX1L, MAB21L2, AREG, SAMD15, POLR1B, AKNA, SOAT2, TOX4, SETD7, P2RY8, LCN9, PDHX, VSIG10L, OR56A1, OR2M3, ENG, ARL17B, PSG4, SCNN1G, EPB41, SLAMF7, TRIM49D2,
OR10G6, ZNF559, CDH19, MINDY4, PDE7B, AKR1C1, ZNF574, CLEC4A, POLR1D, SIRT7, CSF2RA, TNFRSF9, THOC3, NAT8, CIMIP7, PGA4, PGA5, HNRNPH2, PGA3, GPNMB, ZSCAN18, H2BC4, TBC1D31, OR13C4, FGF13,
ZSCAN10, CRISP1, MTNAP1, FAM90A17, FAM90A16, FAM90A9, FAM90A15, FAM90A20, FAM90A5, FAM90A13, FAM90A8, FAM90A18, FAM90A14, FAM90A3, CD226, SOS1, MOGAT2, ZNF366, AGGF1, ARHGAP11A-SCG5, CSAG2, ZNF160, KRT15, NUP155, SLC25A2,
BMP4, PARP8, C3AR1, OR2L13, FAM25G, PCDHB15, MMP25, SEMA6D, MSX1, PDCD4, DUSP11, TIGAR, KRTAP10-6, LOC124905743, PCDHB7, SCCPDH, STRADB, DUSP19, TSPO2, CXCL10, GYPE, OR6C70, DAZAP2, MAN2A2, CEP85L,
NFILZ, PIGBOS1, GRIA4, SETD1A, OR4K3, CASC3, LRRC53, CD1B, PRR20E, TREML2, UBE3D, SNAI2, LGALS9C, OR1L8, RAPGEF5, PSG6, PAPLN, SCGB2A1, OR10W1, SMTN, SLC1A3, UQCR10, RGL4, PCDHA9, LRRC55,
ACSL4, OR8B4, RNASE2, HECTD2, RNF32, ZNF83, PTPRC, CSE1L, TERF1, MPLKIP, DHX29, MTREX, DMRTC1B, EPS8L2, EREG, ABCB9, OR2W1, SLAMF1, LDB2, RNF169, UTP15, ANKRA2, GDAP1, OR1D5, OR2AE1,
ATP13A1, ZNF761, SPINK9, ZC3H15, C1QBP, ERICH2, SPINK1, BHLHE41, RIPOR2, ANKRD22, SLC25A31, ABCA6, SCIN, RDH16, CT45A10, CNRIP1, ISL1, KLK2, TYRO3, EPCIP, TFPI2, EID1, SARS1, P2RX3, CD6,
NOX1, TELO2, APOBEC3A_B, KCTD15, ERVFRD-1, BRIP1, PMEPA1, TBC1D7, PLEKHS1, SLC10A2, SEPSECS, TANK, TMEM91, PDCL, MDGA2, FBXL7, UBAP2L, MRAP2, OR10S1, AMY1B, SRFBP1, FBXO45, OR52E2, TSPAN32, CCDC141,
CSRP1, OR8K5, CARMIL1, PRSS48, PEMT, OR2I1, SERPINB8, OR9A2, OR52E4, NPY4R2, PRR9, POC1B-GALNT4, METTL25, ZNF561, FAM110D, DDX18, SEC24C, HLA-DOA, LALBA, TCEAL2, ZNF213, MPZL3, OR13C3, NSUN7, RHOF,
LY6G6F, AVIL, B3GNT3, NUPR1, SIGLEC15, ST8SIA1, OR11L1, RNF141, HTR2A, PDAP1, HRNR, STRC, ARMH1, HMSD, NUBP2, OR10H5, HMGCLL1, GABRA2, FAM50B, ADAMTS13, MOGAT3, OLFML1, PBX2, CREB3L4, STPG4,
PSAT1, GPX1, PSMB9, PRKAG3, LINC02893, QARS1, PIKFYVE, GJD3, HSP90AB1, NHSL1, COL22A1, CD300A, REM2, TMEM178A, XKR7, PDIA2, LOXL1, TACC1, CHRNA4, HGD, CHI3L2, DGKA, ZNF404, REXO2, OR6K2,
GALNT15, FKBP15, SLC31A1, ZNF358, UCN2, SPRR2F, CAMK2A, CADM4, EMC9, ZSCAN22, DRAM2, CEPT1, MRGPRG, GHDC, VAMP7, GOSR2, VWA2, MICU1, CELA2B, WRAP53, CYGB, LACTBL1, NDUFV2, PTP4A1, ORMDL3,
CNTNAP1, SMIM30, KRTAP9-6, SUMO4, S100A7, PLAC9, VCF1, TNFSF10, ACSM4, PCDHGB7, CCDC83, OR12D1, RINL, HAO1, SYNPO2, PPP2R3B, TNN, BUB1B-PAK6, RECQL, BRDT, OR12D2, ARHGAP11B, FASN, MECP2, BTN3A1,
OR1G1, RFPL4AL1, RFPL4A, REP15, RAB43, ARMC3, KCNK15, HERC3, PYURF, PIGY, ELAPOR2, XDH, EBF4, OR4F15, SLC16A9, RTRAF, ANKK1, CD36, RAB3GAP2, AHNAK, ANKRD66, UGT3A1, TIMM8A, KLRB1, USF1,
CHAMP1, NRSN2, RCSD1, PNLIPRP3, KRTAP3-2, MS4A6E, OR51F1, TREML1, OR11H7, AGXT2, TERB2, CFI, PSMA4, RNF43, PLPP6, PRR32, FSBP, NPDC1, ACBD5, FGFBP2, TOGARAM1, RAD51AP1, ARSL, CD33, KRTAP23-1,
SLC39A1, LCE3E, ALG6, PIK3C3, OR11H2, SIRPG, RUFY4, TSBP1, OR4F29, OR4F21, OR4F16, TAS2R31, IL5RA, NPAT, ATM, MMP27, FEN1, POLR1A, USF3, RAP1A, GTF2IRD2B, TMEM107, MGST1, FOXD4L1, HDHD5,
ZMAT5, SNX31, PYHIN1, MSANTD5, ZFPM1, LAMB3, KRTAP10-11, MS4A8, LIMD1, ATP2B4, GFRA2, NTMT2, NR6A1, P2RY2, PDE4D, IL3RA, LILRB4, DCTN5, PALB2, SLC7A8, MRM1, S100A13, TCP11X2, RNF150, CFAP73,
NECTIN3, EPGN, LPIN3, CLN3, RHD, TRNT1, PDPN, RIMBP2, CILK1, TOPBP1, MYPN, HOXC6, NEK2, IFNA8, SMIM18, GET1, KCTD2, CDH5, CST9L, IRAG1, CYSLTR2, SPACA3, SMR3A, FGF14, ADAMTS6,
IGFL3, LYPD4, CST11, GLB1L3, ZNF654, PSMC5, SLC51A, ZDHHC19, OPA3, CST7, ETV6, SMNDC1, RAB27A, UGT3A2, ATP5ME, TUT7, CRYGS, POLR2J3, TNFAIP8, ARL2, NMUR2, DEPDC1B, CD9, PIH1D2, KRTAP20-2,
MCCD1, RNASE7, ZBTB1, ASCL1, TMEM94, DEFB119, NTNG2, HTR3D, EYA3, TNFSF14, OR7A17, PRR30, NUDCD1, ENY2, CCL24, UBE2Q2, TMED7-TICAM2, SPINK13, CTBS, SNW1, MED27, TAAR5, CELF2, ARID3C, SLC34A1,
VIPR1, RPS6KA2, LMNB2, COLEC11, SMOX, TIA1, BROX, ORMDL2, ACR, GABRB1, COMMD3-BMI1, SYNPR, HTR3B, TSC22D2, MRGPRD, WFDC9, VSTM2B, COG7, TLE3, EPG5, OR10G2, WDR53, HMGXB3, CHST3, ANKRD30B,
FCRL1, IRAK3, UTS2, CNEP1R1, PRND, RAB32, PRORP, OR13C2, SEMA4C, GPR83, TSPY10, ZNF541, COL8A2, SMIM35, TMT1A, OGN, OR9H1, EIF3F, KRT38, DEFB4A, MARK2, KRT31, OR5M9, PLCH1, AGPAT4,
KIF4A, GP2, BUB1B, LOXHD1, POU2F3, POLR3G, VPREB3, SKAP2, GRAMD1A, MSR1, SNRNP27, MBNL2, NSG1, ADGRL4, PPBP, MDN1, REG4, TNK1, GJA10, COQ4, OR5I1, PTK2, PIK3IP1, MESD, OR52B2,
ALOX5AP, PAPOLA, SMG1, ETV3, TMEM176B, TP63, ECRG4, PNPLA7, CAMK2B, GAP43, KLK10, MAGEC1, PRKCSH, CHMP4B, OR2B2, COQ8A, WFDC2, TMEM214, SLAMF8, CCL5, COX8C, TRMT2B, DDX39B, STPG2, ELOF1,
CTSS, SENP1, DEFB4B, KIF20B, RBM12B, ZNF354C, LNX2, PTMS, TAC3, OTOP1, APPBP2, GPR146, TC2N, VAV1, BUD31, PCDHB10, USB1, RTL1, TMPRSS11A, ZGPAT, LCE3D, IL17F, CCDC82, JRKL, DNAJC5,
ENO2, E2F4, FOXI1, TMEM53, TSEN34, SPRR2E, RXFP3, MMAB, GSPT2, NXNL2, TCP11L2, HNRNPCL4, DGCR6L, OR10A3, OR4F17, PDE4DIP, CKMT1A, CKMT1B, ZMIZ2, AWAT2, GPR101, TINAGL1, OR5B17, COL17A1, XAGE1A,
AMBRA1, TMED8, SH3D19, ASCC1, OR7G3, ARHGEF7, HDAC7, TNIP1, ZBED5, ITPRID1, SIGLEC12, FCRLB, DOK3, S100A8, RAB17, FAM3D, BCL11B, OR6S1, BLM, ZNF770, TRERF1, CACNA1C, PPP4R3B, CLDN5, RPL39L,
VWA7, TEX55, LRIF1, OR1E2, AK1, DCTN3, ARMCX5-GPRASP2, TXLNB, ANTXR1, TTBK1, MAP10, MAS1L, KCNV1, CNTRL, MUC7, SPATC1, PCDHA7, MC2R, NAIP, EIPR1, GUCA1ANB-GUCA1A, IREB2, FER, ADAP2, PRKD2,
TAFA3, CD40LG, PLIN4, OR7D2, ADAMTS19, OR52D1, TRUB1, NRAS, RSPH1, SLC37A1, MEOX1, AKR1B10, VPS13C, CLDN22, TSHZ3, EFCAB5, CHD3, COQ10B, CD69, OR5AU1, NTPCR, PPARG, KIAA0232, EIF5AL1, KRTAP10-8,
CRKL, GALNT18, PPP1R9B, CPA2, DNAJB14, DUT-AS1, COX4I1, NDC1, AOC1, POLR3GL, ANKRD34A, RPE, LY6E, ZNF419, VPS52, RPS18, TXN2, CCDC86, ATPAF1, OR4C12, EMX2, CCDC163, MCM6, DRD5, DEFA1B,
DEFA3, DEFA1, ARHGEF1, MRPL9, CIROZ, TMEM120B, PRPH2, FUT6, NUDT19, COG5, QRFP, GEMIN4, FEM1C, KRT78, PTER, OR10A6, IFITM1, FREM1, MISFA, RXFP4, CD70, NDUFA2, MTRFR, HNRNPA3, MTMR2,
FBXL15, SDE2, SAMD11, SPATA31A1, SPATA31A7, SPATA31A5, SPATA31A6, KRTAP13-4, OR10V1, OR4S2, CP, SNX20, DAO, HERC2, MT1HL1, LILRA6, FAM177B, OR7E24, GRIP2, KLHL36, NUP107, ZNF527, SLC8A2, TTF2, RLIM,
LY96, ZKSCAN2, CCDC182, FCGR2A, MYH16, EIF3D, RAB33B, LAMP5, IZUMO1, SCGB2A2, SLC28A3, AZIN2, APEX2, CARD18, RERG, PLG, TSPAN10, PAPPA, TEKT4, NT5E, GOLT1B, RXFP1, PEG10, SYK, SERPINB13,
ARHGAP4, CASP12, DYNLRB2, ABCA13, PDHA2, PAGE2B, FPR3, BLOC1S5, HSPA4L, MAT2A, KCNH8, FMO3, OPN1MW3, ZSCAN30, USP53, PPP1R12B, ZNF14, KRT23, PCDHGB2, GZF1, ZFYVE1, TECTB, BTK, RPL36A, GLMP,
TAF2, SLC25A30, PCDHA3, BLVRA, STOML3, TBXT, CLRN1, IVL, NFIB, MYO1H, APOBEC3B, NKTR, EFCAB7, HNRNPA1L3, FILIP1, COL5A2, YY1, PSMD7, CFAP221, ZNF705B, OR52H1, PGK2, IGSF6, CD109, ZNF655,
PMPCB, SLCO1B1, BTBD10, RPS6KC1, SEMA4A, RGS20, DTD1, MCM10, OR4D9, TPPP2, ZFP14, PTRH2, OR2V1, FBXO38, MPP2, CHGA, TRIP11, ADPGK, SBF2, APOA2, RPL36AL, ARHGAP31, UTP3, SLC43A3, IQCF2,
MESP2, ZBTB9, H4C7, SPATA24, FAM135A, ARRDC4, RYBP, XPC, PARS2, KMO, OR13F1, SEC24A, ZP2, AIF1, GPA33, TMEM276-ZFTRAF1, SSTR1, LRRC2, DCUN1D1, DGAT2L6, DNPEP, PDCD2, MS4A7, MS4A14, PER2,
RASIP1, CSF3R, XPO7, ZNF611, ZNF600, CEP164, CREB3L2, HIVEP1, APOBEC3D, BAG4, FKTN, KCTD18, DEUP1, WBP1L, DNAJB8, KRT7, TMPRSS5, ALG1L2, OR1E1, ABCG2, OXLD1, CCDC137, ZNF34, MROH7, VCAM1,
OCSTAMP, MIPEP, DPEP2, ATP2C1, LRIT2, LHFPL1, RAB14, TNFAIP6, BCR, CTC1, AHSA1, VIPAS39, POLK, FERMT2, CD200R1L, RFWD3, KRTAP10-1, PRPS2, SERPINB11, CEP44, RNF215, OR2J1, EOLA2, OR5T3, COX7B2,
CPAMD8, PDK4, TEX12, PCDHB14, OTOR, OPN5, PHF14, ASPM, MMP14, PATE1, PLAC8, TMEM106B, SLC39A2, IGSF1, CKMT2, ACKR4, ANGPTL8, LSM6, PPIAL4E, OR6K6, SERAC1, KIAA2012, DNAH6, CNPY2, PHKB,
SELENOS, KPNA2, ACOT13, TDP2, LRRCC1, SUN3, OR11H1, OR11H12, NCAPG, MLLT11, SLC38A3, MXD1, KRTAP6-2, RASSF9, FCGR2C, CNTF, RFC3, MPHOSPH10, MCEE, DCAF8L2, SPIRE2, KRTAP9-9, HTR3E, GLYAT, KDM4A,
GPR149, COX5B, FERRY3, OR2Y1, DCP2, SPTSSA, NUDCD2, MAB21L1, NBDY, INTS5, PARP14, SPINT1, GPATCH2, FAM13C, PARP15, MXRA8, LRR1, NUFIP1, GPALPP1, SRP19, RAB9B, MRPL37, SFT2D1, MGAT4A, GABRA5,
CENPK, CMTM7, DHX34, LRRK2, EFCAB13, ACCS, SLURP2, POLN, HAUS3, FAM90A23, LCE2D, TMC8, TENT2, RGSL1, TRPM8, ASRGL1, SPDYC, HNRNPCL1, LCE1E, ANAPC16, PFKM, UNC80, OXR1, RPTN, FBXW10B,
VLDLR, CNOT10, TMEM258, CYP7B1, TAS2R43, PCDHA4, DBX2, SPA17, EPCAM, ANO7, ABHD16A, RALYL, OR2A14, SMPD1, TSPAN18, TM4SF1, ANKRD20A1, PRDX5, GNL3, ARMCX1, PAICS, CLEC10A, TMEM256, CTXN2, GJD4,
TARS1, PRICKLE1, YIPF4, CDHR1, GXYLT1, OR7G1, PAGE2, SERPINB3, SERPINB4, TAS2R42, SH2D3C, CTSG, TCAIM, SRSF5, CEMIP2, OR5V1, NDST3, POLDIP3, USP7, CORO1B, GZMB, SP8, OR52A1, ATP5PB, SART3,
OR6B2, KRTAP5-10, CCL28, OR1N1, ABI2, KCNK1, PTRH1, EEIG2, OR2AG2, RMDN2, KLHL8, NBPF19, TMEM202, REEP3, SLC5A9, CSN1S1, DDRGK1, GJC3, ACMSD, ZMAT3, GABRA4, EMP1, NIM1K, MRPS21, CHTOP,
ZNF518B, STK38, FBRS, LSM3, ARHGAP1, ZNF510, SELENOM, MALSU1, TUBA8, TLR7, IL27, LNX1, OCRL, KCTD17, ETS1, PLEKHG1, TM7SF3, OR8U3, TNIP3, PSMD9, HMGN3, ENTPD3, TMEM109, ECSCR, C1GALT1C1,
SSX5, TBC1D22A, SMCP, AP1G1, UBA6, FAM236A, ZNF484, DBF4B, LYSMD1, SMIM20, RSPO3, MYRIP, PLGLB2, SLC19A1, NBR1, AFF1, EBLN1, MSN, CRISPLD1, CACUL1, UBQLNL, ALG12, TNFSF13, GFY, PTH2,
PTCHD3, NADSYN1, DHCR7, SPRR2A, VCPIP1, SLC30A5, RHEBL1, PRSS16, CDK2, NPC1, RNPEP, NXF2B, UBAC1, CCT3, UBXN11, SDC2, HLA-A, APOC2, SLC35A3, RBCK1, LAPTM4A, IL12RB1, NUTM2F, WDR41, C1QTNF1,
CALHM3, OPTC, FAM110B, TNKS, ITGB2, SMIM46, GBGT1, STK24, ITM2C, ALDOC, TRAM1, ARFGEF1, ICAM2, COMMD2, PLEKHF2, SLC38A2, NMRK1, LHX8, DERL3, KRTAP4-9, LOC100996750, HLA-DQB2, COL21A1, SMYD1, ADGRF1,
IPO8, TCEANC2, SH2D1A, MAFF, CPEB4, OR2L3, PUS7L, IRX5, CLDN20, FGFR1OP2, INTS13, ANLN, HCRT, MYO1E, SNRPA, TRUB2, CRYZL1, SOCS5, CDH10, OGFOD1, FARSA, TAL2, DHRS7C, PKMYT1, DNAH17,
GPD2, SLITRK5, ZFP91, RGPD6, PCDHB2, FCRL4, SGK3, OR2J2, ZIK1, ANKRD45, ENAM, CRELD2, KRTAP20-1, AMY2B, RLBP1, BCL2L2, FOLR2, GP5, NKG7, G2E3, REX1BD, MRAS, LAPTM4B, WBP11, SLC25A16,
CLTC, SLC38A5, RPS6KA4, ADAMTS3, PLCB1, DZANK1, VPS41, PALS1, SMC6, HERPUD2, TMPRSS11F, MED23, HFM1, TTR, GATA4, ATP6V0A2, TIFAB, OR2B6, PLPPR2, VTA1, VPS35, CTAGE15, HNRNPUL1, LCK, MT1H,
PDIK1L, TCF23, TPRG1, ABHD16B, CFC1, ZFHX3, MYO1A, SLC5A7, MRPL13, WSCD1, CT45A5, TM4SF18, OSBP2, MAN1A1, SF3A3, FANCL, NPPC, OR1S2, HNF1A, KRTAP19-8, ANGPT1, MARK1, ZNF674, ARPP19, CLCA2,
PMEL, DMRTC2, STK31, VSNL1, HLA-DMB, KBTBD12, RMI1, TRIM49B, DBR1, DCAF12, CYLD, TAS2R41, LARP1B, SMCO3, CCDC14, RNF11, TRAF1, PHOX2B, CCDC169-SOHLH2, PXMP2, MIER3, PRB2, LNPEP, MMP3, LZTR1,
OR6C4, SMLR1, IL22, ITPR3, TMEM232, FBXO48, APLF, OR2D2, FCSK, UGT2B15, ZNF407, FAM47C, GMCL1, CHERP, ITIH5, SNX9, GTF3C3, PI3, RASSF3, MBD4, TOP3B, PAN3, ZNF124, LDLR, SLC36A2,
ARMCX4, OR51V1, MYOF, KRTAP10-7, ACP6, NECTIN4, NPPA, GANAB, MS4A15, ATP6V1G3, STEAP3, LRRC63, HSD11B1, TIAL1, GCNT3, NPPB, DBNDD2, FAAP100, PF4V1, GZMA, SCG3, LHX4, OR10G9, FMOD, OR13C9,
KRTAP4-11, CLEC18A, CAMK1D, CAMSAP2, PDCD1LG2, KHDC3L, SLC7A13, RCOR2, WDR55, BCL2L15, PTPN4, ADAM30, NDRG4, SH3TC2, ODAPH, CA4, SARNP, MAN2A1, APBB2, OR1J1, TAS2R7, SPATA7, SOX10, PLEKHO1, STYK1,
NEBL, IL7, PLXNC1, CRYZ, TYW3, SCN1A, PAH, CSF2, SDR9C7, RNF128, KBTBD8, DPEP2NB, HPCAL1, TFAP2E, LMOD3, EZR, CD37, IL6, UBE2V1, DNAJB12, CCNB3, PSTPIP1, PRAM1, CDC27, TNNI1,
RPL27A, TRIM66, ARPC1B, SCAF4, MTERF2, AP3M1, ECT2, PRRG2, AQP12B, ZNF467, POF1B, PEDS1, SPATA31C2, ZFP3, SRRM5, ACSF2, ABCC3, GPX6, FAM20C, ADAMTS4, PCDH15, ARL5C, OSBPL7, STEAP1B, SGPP2,
GPR148, SYCP2L, COPS8, KRT3, DUSP12, NACA, SNAPC5, SERPINB2, STARD3, ACSS2, CCDC186, CDK16, TMF1, ZNF98, SLC25A19, ADM, TPM3, CC2D2A, STEAP2, PTAFR, FAM216B, LAMA4, ACTG2, ZRANB2, IDH1,
WFDC11, CACNA2D4, CALCA, PAX7, ZBTB41, NIPAL4, ZNF560, NUS1, ARAF, FCGR3B, LUZP4, VIRMA, RRP9, IL2RA, UTP14A, PCNX4, RAB7A, TNR, LIX1, TEFM, CMTM5, ANKRD12, VILL, IL12B, DENR,
COL13A1, TSTD1, GPRASP2, GPX3, NFAM1, FRG2C, AHR, CIMIP4, LRTM3, SAPCD1, REPS1, IL13RA2, NUP58, ARHGAP10, SLC6A4, MEIS2, C4BPB, CRYBA4, GCLC, KCNG4, BCLAF3, HTRA2, INPP5J, BCL2, NEDD9,
IL17C, ST3GAL2, NKAPD1, MEAK7, PLET1, PARP9, METTL17, RTF2, NLRP10, FAM76A, CXCL8, CYP4X1, LTBP1, CFAP299, TAL1, TAS2R19, NKD2, OR2B3, ARMCX5, PLAU, AMN1, CEP41, ASCC3, AGER, SCAND1,
CDKL3, KRTAP29-1, CRYAB, OR2AG1, UBE2D2, BIN3, MACROH2A2, TMPRSS12, NR4A1AS, RPS14, MYCBP2, RNASE4, SHD, HLA-DPA1, FAM209B, SLC10A6, CLIC2, GGTA1, CFAP157, IL36RN, MIER1, DNAI4, PXDN, PLCXD2, NME9,
KRTAP12-2, C5AR2, LCA5L, ELP3, RPS4Y1, S100A4, S100A3, SERINC3, LPP, MBTPS2, WDR75, POTEF, GK, RASGRP3, OIP5, PCDH10, STAU1, NAA60, PCDHB12, CCM2L, TBC1D3G, TMEM243, CHRNG, RIBC1, OR5M8,
TRIM49C, ACKR5, ANKRD17, KCNB2, TBXA2R, KLC3, OR9Q2, BRD2, VCAN, IL7R, VAMP4, DIAPH1, CALML4, HSPB2, GSTK1, PCDHA5, OPRM1, LIF, MEIS3, BAIAP2L1, ZNF79, PRDX1, PNISR, SELENON, ST6GALNAC1,
FRMD6, PTGR1, LCE1F, BANF1, EIF1AD, RNF220, ABHD14A-ACY1, RBPMS, F2RL3, ACOXL, PPIL1, INTS6L, DSCAM, LNCOG, SPDYE14, MPO, RRAD, BPNT1, USP32, PLA1A, GALR3, TRMU, CCDC59, GRID2, PDE8B,
ODF2L, NBPF10, MIDEAS, SPACDR, NR1H4, SLC44A3, PAX1, MAGEB5, NANOGP8, ELOVL3, LCNL1, PCSK7, RNF214, PCMTD2, CNTD1, MTA1, SCGB1D2, SERINC5, PRSS23, ASH2L, WDFY1, OSGIN1, TMEM238L, CPB1, CAV2,
HDAC2, OR2T34, PROC, MROH2B, UBP1, FSHR, GOT2, RDH5, FANCM, ADTRP, ARSK, SKIC3, ZSCAN5C, CHORDC1, UEVLD, PRKG2, LCE3A, STARD10, KRABD1, ZNF835, CDH17, SEPTIN7, TBCK, ARHGDIB, PCDHGA4,
SORBS2, KCNMB3, BAG2, SNRNP25, ASIC2, HIF1AN, YAE1, USP26, VRK1, PHLDB3, A2M, NPIPB6, APOBR, RIOK2, TMEM106A, SERPINE3, SHC4, CDC37L1, APOH, SMC4, ZNF648, ZNF483, PTPN9, TEDDM1, GSTP1,
YTHDC1, AGO2, ZNF780A, KRR1, CCL11, RFPL4B, ANKRD35, ZNF345, AKT2, MAT2B, RPS17, TTC29, KATNB1, MRPL24, KRTAP9-3, KRTAP9-8, IL17B, TRO, RBMXL2, CCR6, DEFB103B, IL2, CHST4, PLPPR1, ASB5,
TRIM3, HSD3B1, DCAF4L2, RABGAP1, CKAP2L, UGT1A6, TTL, APOBEC3C, ZNF397, TRIM26, NXPE3, GCA, ING3, C2CD4A, AK2, CUL7, OLFML3, SLC52A1, LIPM, RBM25, ZNF593, TMSB4X, LPL, DIDO1, LRRC49,
CD300LF, PIBF1, CCL23, TMEM35A, CDH11, ZWINT, SSX3, KRTAP3-1, SLCO1A2, CCDC25, ESCO2, RPL13A, COG8, CEP83, AGPAT1, SIRAL2, CECR2, MIURF, ZC3H11B, EHD1, FAT4, COL28A1, S100PBP, DYRK3, ULK1,
CCL8, NRIP2, VPS54, ZNF596, CHRM5, SLC49A3, DCX, GALP, AIDA, EXOC3L1, OR5K3, THAP10, FBXL22, TMC1, FOXJ1, MBD3L2, GSN, ATP11A, OAZ2, GSTO1, LRP1B, ENPP7, FAM236C, SF3B4, ISL2,
CCNY, SLC19A2, TENT5D, HEATR9, S100A9, ZNF626, DHX8, ZSCAN9, TAX1BP1, TSHB, ACTL10, TRIML2, CCNT2, ZNF101, PRIMPOL, SYT12, PLEKHG7, ALKBH8, MON2, ASF1B, FGFBP1, SGCE, CRISP2, HMGN5, SIGLECL1,
OR7A5, PAFAH1B2, OR10D3, OR2AP1, EBF1, TTLL10, IFT122, H2AL3, BLOC1S6, VWF, FMO4, TMEM186, HSD17B8, ASCL4, LSM14A, FPR2, HTR4, CASQ2, CCN2, OTOP3, ZMYM6, RHBDL2, PIGV, GBA3, CDH15,
TBATA, PIK3CG, OR5AP2, BCHE, HPS1, SNRPG, GPATCH8, L3MBTL3, TBCA, KRT76, GSTCD, TMEM26, TGFBR1, GP1BA, OR6K3, ZNF814, MFAP1, BEX2, GABRB3, NAA10, CCDC122, VTI1A, MTMR4, OR51B2, ARHGEF9,
CACHD1, HYKK, NTS, GTF2H5, SPANXA2, EIF2A, DUSP28, AP5Z1, MAGEB2, CLNS1A, SMIM8, TRAF5, ALDH3A2, FGF9, WTAP, OR7C1, OVCH2, TRARG1, KRTAP9-2, MTCH2, KRTAP9-7, RPS29, SPEM3, BBS2, HPR,
GMEB1, CFAP161, RHOQ, SERPINE1, XCL1, IGFLR1, MYL12A, MBD3L2B, XG, SERTM1, RTCA, SLC27A5, AGAP2, SUN5, LIAS, RPL9, EPN3, KRTAP19-7, STPG1, HNRNPCL3, HMHB1, PPIG, CDK1, GABBR1, NFAT5,
CDKL4, SLC2A5, GARIN6, FCGR2B, CLCA4, GRAMD4, ACTR1B, GTF2E1, TRIM39, CNOT6, FLACC1, FADS2, IL36R, KLF5, PM20D1, SLAMF6, NCF4, MUL1, UBALD2, SLC7A6, ZNF45, ATXN7L1, USH2A, ADAT3, SCAMP4,
HMGB1, RAB5C, DECR1, PTCD2, DPP3, CMTM3, MGAT5, N4BP1, CATSPERE, CSNK1G3, OXT, MEI4, PTPRG, ISG20L2, HS3ST4, TTC36, LHX2, MAT1A, RNASE11, GGTLC3, MMP26, SPAG1, RTP2, VWC2, MYO6,
KRT222, PTH2R, LENG8, ACTR2, SEMA3F, VCY1B, STARD3NL, OLAH, SLC16A3, NCEH1, OTOL1, TMEM168, STEEP1, CMTR1, FEZ2, GOLGA7, VCX2, ZNF586, VCX3A, SERPINI1, PDCD10, SPAG11A, ZNF221, CLEC11A, IL18RAP,
KCNJ6, ZNF44, SGPP1, ZNF780B, MYF6, PLPP5, TGM3, AGMO, ADGRG3, POLH, CPSF4, BBS12, ADAMTS5, ICOS, TMPRSS3, CTSO, MFSD11, PYDC1, RFLNB, BTN3A3, NSUN6, ARL5B, CCDC15, OR3A3, TREM1,
AP1M1, CALN1, ZNF225, DPM3, PLEKHA1, VEGFB, FCN1, NREP, CNTN5, PKN2, EIF3A, ETF1, MARCHF4, TLNRD1, OLFML2A, GCC1, ZBBX, CD74, MOCOS, SLC35D2, TET2, FAM167A, KCNMB1, ZNF33B, NTRK3,
NCOA1, GPR52, CD68, ZDHHC12, RIPK1, AQP9, KRTAP10-5, CLEC18C, OR5B2, DLC1, PNLIPRP1, VPS39, TUBGCP4, NEMP2, PABPC1, TUBG1, HNMT, FZD7, TMEM100, GOLGA1, CNOT2, BRCA1, OR4C15, NCKAP1L, CCN4,
MUC15, ARHGAP23, COMMD3, FNDC5, CHMP1B, TSHR, COG4, MATN1, KLHL40, SELE, ADGRA2, WDR3, CPB2, DMXL1, TCIM, PCDH12, NPFFR1, ITGA2B, SCGB1D4, CRADD, NEURL1, RHOG, GSR, CHGB, RCOR3,
SLC25A35, BEX4, DHCR24, CPO, STX7, NRBF2, SPAG8, ADAM15, TCN2, MAN2B1, WDR83, FEV, PTCD3, PLCD4, AGAP9, DEFB136, SLC37A3, EIF5B, TMT1B, NDUFA9, AKAP3, SLC25A11, RNF7, ERAP2, TPO,
BMP1, LEMD2, SPMIP1, ZFPM2, PES1, ASXL2, CBX8, HRCT1, EOLA1, ANKRD44, ASDURF, PAGE5, ARHGAP5, CHEK2, KRT28, DHX40, NFATC2, ZNF212, PDSS2, VAX1, H3C13, TP53, TRIM21, EVA1B, MTO1,
CGAS, MLIP, RBP4, ZNF3, SLC28A2, TYSND1, SLC35D4, OR51S1, AADAC, TAS1R2, ZNF251, GRXCR2, XPR1, BHMT2, PLS3, LRFN4, LINS1, GRK6, MCTS2, PRAMEF10, GNE, ZNF816-ZNF321P, DUSP22, KRTAP21-1, CARMIL3,
ITGB6, CACNG4, CEP192, ZNF479, ALPK2, WAPL, TRIR, ADRB1, HELLS, KLHL10, AUH, RPP38, KIF5C, KCNK2, TIGD1, EIF4E2, AIFM2, TMEM212, CCDC159, FOXD4L3, RNF146, ATAT1, NT5M, MCUR1, CRNN,
ADAM21, COX16, SYNJ2BP, SYNJ2BP-COX16, CYB5D1, SCGB3A2, GDE1, MST1R, IFTAP, GRM3, AGTR1, MPZL1, OR52K1, MYH7, KRABD4, ADAM8, CD300C, PDIA4, PLD4, TEX47, ASB12, PDZK1, CUBN, IFIH1, HPGDS,
SACK1A, GNRHR, GRAMD2B, TMC3, MOSPD3, BLMH, PGAP4, ACTBL2, SIGLEC11, ERLN, LIPT2-AS1, PCDH20, CUEDC2, ARF4, PHF6, ZNF518A, MYLK4, MMP12, PLEK2, S100A2, CA5A, OTUD7B, H2BC12L, NWD1, CENPE,
FOXB2, OR1F1, RPRD1A, FAM43A, DNAH5, CCAR2, TFB1M, PLAC1, SCYGR5, HMMR, GPR34, SUFU, CA1, GLIPR1, FXYD6-FXYD2, CD86, PCP4L1, TPTE2, PACS1, CDK5R2, UNC93A, PSMA5, OR6Y1, C1S, OCM2
